methylenetetrahydrofolate dehydrogenase (NAD+) activity
Bos taurus, Gene Ontology annotations

Catalysis of the reaction: (6R)-5,10-methylene-5,6,7,8-tetrahydrofolate + NAD+ = (6R)-5,10-methenyltetrahydrofolate + NADH.

Identifier: GO:0004487
Parent terms: is a oxidoreductase activity, acting on the CH-NH group of donors, NAD or NADP as acceptor
Aspect: molecular function
Evidence codes: IBA biological aspect of ancestor; IEA electronic annotation; ISS sequence or structural similarity

Genes annotated directly (2):
- MTHFD2 (methylenetetrahydrofolate dehydrogenase (NADP+ dependent) 2, methenyltetrahydrofolate cyclohydrolase): enables, IEA; ISS; IBA
- MTHFD2L (methylenetetrahydrofolate dehydrogenase (NADP+ dependent) 2 like): enables, IEA
